Organism: Homo sapiens
Source: Enrichr library Virus-Host PPI P-HIPSTer 2020
Set type: human proteins that interact, or are predicted to interact, with a virus or viral protein
Resource: http://phipster.org/

Genes (650):
A6NKZ8, A8MQB9, A8MYG8, ABLIM2, ABTB1, ABTB2, ABTB3, ACAP1, ACAP2, ACAP3, ACBD6, ACVR1C, AGAP1, AGAP11, AGAP2, AGAP3, AGAP4, AGAP5, AGAP6, AGAP7P, AHCY, AKT1, AKT3, ANK1, ANK2,
ANK3, ANKAR, ANKDD1A, ANKDD1B, ANKEF1, ANKFN1, ANKFY1, ANKHD1, ANKIB1, ANKK1, ANKLE1, ANKLE2, ANKMY1, ANKMY2, ANKRA2, ANKRD1, ANKRD10, ANKRD11, ANKRD12, ANKRD13A, ANKRD13B, ANKRD13C, ANKRD16, ANKRD17, ANKRD18A,
ANKRD18B, ANKRD19P, ANKRD2, ANKRD20A1, ANKRD20A2P, ANKRD20A3P, ANKRD20A4P, ANKRD20A5P, ANKRD20A8P, ANKRD22, ANKRD23, ANKRD24, ANKRD26, ANKRD26P1, ANKRD27, ANKRD28, ANKRD29, ANKRD30A, ANKRD30B, ANKRD30BL, ANKRD31, ANKRD33, ANKRD33B, ANKRD34A, ANKRD34B,
ANKRD34C, ANKRD35, ANKRD36, ANKRD36B, ANKRD36C, ANKRD37, ANKRD39, ANKRD40, ANKRD42, ANKRD44, ANKRD45, ANKRD46, ANKRD49, ANKRD50, ANKRD52, ANKRD53, ANKRD54, ANKRD55, ANKRD6, ANKRD60, ANKRD61, ANKRD62, ANKRD63, ANKRD65, ANKRD66,
ANKRD7, ANKRD9, ANKS1A, ANKS1B, ANKS3, ANKS4B, ANKS6, ANKZF1, APP, ARHGEF28, ASAP1, ASAP2, ASAP3, ASB1, ASB10, ASB11, ASB12, ASB13, ASB14, ASB15, ASB16, ASB18, ASB2, ASB3, ASB4,
ASB5, ASB6, ASB7, ASB8, ASB9, ASPG, ASZ1, AURKA, AURKC, BAG3, BANK1, BARD1, BCL3, BCL6, BCOR, BCORL1, BMPR1A, BRCA1, BRSK1, BUB1B, CADM2, CAMK1, CAMK2B, CAMK2D, CAMKK1,
CAMTA1, CAMTA2, CAPZA1, CAPZA2, CASKIN1, CASKIN2, CASP1, CASP10, CASP12, CASP14, CASP2, CASP3, CASP4, CASP5, CASP6, CASP7, CASP8, CASP9, CCDC144A, CCDC144BP, CCDC144CP, CCDC87, CDC42BPG, CDK1, CDK10,
CDK11A, CDK11B, CDK13, CDK15, CDK16, CDK17, CDK2, CDK20, CDK4, CDK5, CDK6, CDK7, CDK9, CDKL1, CDKL3, CDKL4, CDKN2A, CDKN2B, CDKN2C, CDKN2D, CHEK1, CHEK2, CHFR, CHUK, CILK1,
CLIP3, CLIP4, CLK1, CLK2, CLK4, CLPB, CSNK1A1, CSNK1A1L, CSNK1D, CSNK1E, CSNK2A1, CSNK2A2, CSNK2A3, CTNNB1, CTTNBP2, CUL3, DAPK1, DAPK3, DCLK1, DCLK2, DCLK3, DDR2, DGKI, DGKZ, DMPK,
DST, DTX4, DYRK1A, DYRK2, DYRK3, DYRK4, DZANK1, EGFR, EHMT1, EHMT2, ELK3, ELK4, EP300, EPHA4, EPHA5, ERBB2, ERBB3, ERBB4, ERF, ERG, ERN2, ESPN, ESPNL, ESR1, ETS1,
ETS2, FANK1, FEM1A, FEM1B, FEM1C, FEV, FHL2, FN1, FTH1, FYN, GABBR1, GABPA, GABPB1, GABPB2, GATA6, GIT1, GIT2, GLS, GLS2, GPANK1, GRB2, GRK1, GRK2, GRK4, GRK5,
GRK6, GSK3A, GSK3B, GUCY2C, GUCY2D, GUCY2F, HACE1, HCK, HECTD1, HEPACAM, HIPK2, HIPK3, HIPK4, HSPA4, HSPA5, HSPA8, IBTK, IGF1R, IKBKB, IKBKE, ILK, INVS, IRAK1, IRAK2, ISG15,
ISL1, ITGA4, JAK1, JAK3, KALRN, KANK1, KANK2, KANK3, KANK4, KIDINS220, KMT2A, KRIT1, LATS1, LATS2, LCORL, LHX8, LIMD1, LIMS2, LMCD1, LMTK3, LRRK1, LRRK2, LYN, MAK, MAP2K5,
MAP3K1, MAP3K13, MAP3K19, MAP3K2, MAP3K4, MAP3K6, MAP3K7, MAP3K8, MAP4K1, MAP4K2, MAP4K5, MAPK1, MAPK10, MAPK11, MAPK13, MAPK14, MAPK15, MAPK3, MAPK4, MAPK6, MAPK7, MAPK8, MAPKAPK3, MARK2, MARK3,
MARK4, MAST1, MAST2, MAST3, MAST4, MASTL, MDM2, MELK, MIB1, MIB2, MID1, MINK1, MLKL, MOK, MOS, MPHOSPH8, MSN, MTPN, MYO16, MYO3A, MYO3B, NDUFA9, NEDD8, NEK1, NEK10,
NEK2, NEK3, NEK4, NEK5, NEK6, NEK8, NEK9, NFAT5, NFATC3, NFKB1, NFKB2, NFKBIA, NFKBIB, NFKBID, NFKBIE, NFKBIL1, NFKBIZ, NIM1K, NLK, NOTCH1, NOTCH2, NOTCH3, NOTCH4, NPR2, NRARP,
NRBP1, NUAK1, NUDT12, OBI1, OBSCN, OSBPL1A, OSTF1, OTC, OXSR1, PAK1, PAK2, PAK3, PAK4, PAK6, PCGF6, PDGFRB, PDLIM1, PDPK1, PDPK2P, PEX10, PHKG1, PHKG2, PIK3AP1, PIM1, PIM2,
PIM3, PKN2, PKN3, PLA2G6, PLEC, PLK1, PLK2, PLK3, PML, PNCK, POLR1G, POTEA, POTEB, POTEB2, POTEC, POTED, POTEE, POTEF, POTEG, POTEH, POTEI, POTEJ, POTEM, PPP1CA, PPP1CB,
PPP1CC, PPP1R12A, PPP1R12B, PPP1R12C, PPP1R13B, PPP1R13L, PPP1R16A, PPP1R16B, PPP1R27, PPP2CA, PRICKLE1, PRICKLE2, PRKAA1, PRKACA, PRKACB, PRKACG, PRKCA, PRKCB, PRKCD, PRKCE, PRKCH, PRKCI, PRKCQ, PRKCZ, PRKG1,
PRKG2, PRKX, PRKY, PRPF19, PSKH1, PSKH2, PSMC1, PSMD10, PTK6, PXN, Q5SRD3, Q5T2P9, RAB23, RAD23B, RAF1, RAG1, RAI14, RASGRP4, RB1, RBBP6, RBL1, RBL2, RBPJ, RBX1, RCOR1,
REL, RELA, RELB, RERE, RET, RFXANK, RIPK1, RIPK2, RIPK4, RNASEL, RNF10, RNF113B, RNF135, RNF138, RNF186, RNF207, RNF40, RNF5, RPL24, RPS3, RPS6KA1, RPS6KA4, RPS6KB1, RPS6KC1, RPS6KL1,
RSKR, SBK2, SCYL2, SFN, SGK1, SHANK1, SHANK3, SIK1, SIK3, SLF1, SNCAIP, SNRK, SOWAHA, SOWAHB, SOWAHC, SOWAHD, SPEG, SRC, SRMS, SRPK2, STAT1, STAT3, STK11, STK17A, STK17B,
STK24, STK25, STK3, STK32A, STK32B, STK32C, STK33, STK35, STK36, STK4, STK40, STKLD1, STRADA, STRADB, STX2, STYK1, SUMO2, TADA2A, TANC1, TANC2, TBCK, TEX14, TGFB1I1, TLK2, TNIK,
TNKS, TNKS2, TNNI3K, TONSL, TP53, TP53BP2, TP53RK, TRAF3, TRAF6, TRANK1, TRIB1, TRIB3, TRIM10, TRIM21, TRIM27, TRIM28, TRIM5, TRIM55, TRIO, TRPA1, TRPC1, TRPC3, TRPC4, TRPC5, TRPC6,
TRPC7, TRPV1, TRPV2, TRPV3, TRPV4, TRPV5, TRPV6, TSSK1B, TSSK3, TSSK4, TTBK1, TTBK2, TUBA1A, TUBA1B, TUBA1C, TUBA3C, TUBA3E, TUBA4A, TUBA4B, TUBA8, TUBB, TUBB1, TUBB2A, TUBB2B, TUBB3,
TUBB4A, TUBB4B, TUBB6, TUBB8, TUBE1, TUBG1, TUBG2, UACA, UBC, UBD, ULK2, USH1G, VAMP7, VARS1, VCAM1, WTIP, YTHDC2, YWHAB, YWHAE, YWHAG, YWHAH, YWHAQ, YWHAZ, ZDHHC13, ZDHHC17

Gene list: Cowpox virus CPXV198 protein (gene: CPXV198 CDS)
